Relations of Homo sapiens NKX1-1 in curated interaction databases, through Pathway Commons

NKX1-1 interacts with AURKA (BioGRID) [PMID 28218735]; EIF3H (IntAct) [PMID 19615732].